GO term: ethanol dehydrogenase (NAD+) activity
Species: Mus musculus
Database: Gene Ontology annotations
Description: Catalysis of the reaction: ethanol + NAD+ = acetaldehyde + NADH + H+.
Identifier: GO:0120542
Parent terms: is a alcohol dehydrogenase (NAD+) activity
Aspect: molecular function
Evidence codes: ISO sequence orthology

Genes annotated directly (1):
- Adh1 (alcohol dehydrogenase 1 (class I)): enables, ISO
